# lens pre-germinative zone

Organism: Mus musculus
Source: Alliance of Genome Resources curated wild-type expression
Aspect: anatomical structure

Genes expressed here (2):
- Tob1 (transducer of ErbB-2.1): (TS23, RNA in situ) PMID:38165569
- Tob2 (transducer of ERBB2, 2): (TS23, RNA in situ) PMID:38165569

Identifier: EMAPA:38277
Parent terms: is a lens zone
